Compounds and their targets, DrugCentral
Organism: Homo sapiens

metaraminol: ADRA1A (agonist; mechanism of action; gpcr)
midodrine: ADRA1A (agonist; mechanism of action; gpcr); HSP90AA1 (pIC50 7.699; cytosolic other)
methoxamine: ADRA1A (agonist; mechanism of action; pEC50 5.1; gpcr); ADRA1D (agonist; mechanism of action; pEC50 4.9; gpcr); ADRA1B (agonist; mechanism of action; pKi 4; gpcr)
racepinefrine: ADRA1A (agonist; pKi 5; gpcr); ADRA1D (agonist; pKi 6; gpcr); ADRA1B (agonist; pKi 5.1; gpcr)
naftopidil: ADRA1A (antagonist; mechanism of action; pKi 8.432; gpcr); ADRA1D (antagonist; mechanism of action; pKi 8.921; gpcr); ADRA1B (antagonist; mechanism of action; pKi 7.699; gpcr)
buphenine: ADRA1D (pKd 6.21; gpcr); ADRA1A (pKd 6.21; gpcr); ADRA1B (pKd 6.21; gpcr)
dipivefrine: ADRA2A (agonist; mechanism of action; gpcr); ADRA2B (agonist; mechanism of action; gpcr); ADRA2C (agonist; mechanism of action; gpcr)
methyldopate: ADRA2A (agonist; mechanism of action; gpcr); ADRA2B (agonist; mechanism of action; gpcr); ADRA2C (agonist; mechanism of action; gpcr)
semustine: ADRA2A (pKi 5.744; gpcr)
vancomycin: ADRA2A (pKi 7.3; gpcr)
tramazoline: ADRA2A (pKi 7.5; gpcr); ADRA2B (pKi 6.86; gpcr); ADRA2C (pKi 6.56; gpcr)
levdobutamine: ADRB1 (agonist; mechanism of action; gpcr)
arbutamine: ADRB1 (agonist; mechanism of action; gpcr)
etilefrine: ADRB1 (agonist; mechanism of action; gpcr)
etilefrine pivalate: ADRB1 (agonist; mechanism of action; gpcr)
bevantolol: ADRB1 (antagonist; mechanism of action; gpcr)
landiolol: ADRB1 (antagonist; mechanism of action; gpcr)
metipranolol: ADRB1 (antagonist; mechanism of action; gpcr); ADRB2 (antagonist; mechanism of action; gpcr)
betaxolol: ADRB1 (antagonist; mechanism of action; pKd 8.8; gpcr); ADRB2 (pKd 7.2; gpcr)
sotalol: ADRB1 (antagonist; mechanism of action; pKi 6.1; gpcr); ADRB2 (antagonist; mechanism of action; pKi 6.9; gpcr); KCNH2 (blocker; mechanism of action; pKi 4; ion channel)
practolol: ADRB1 (antagonist; mechanism of action; pKi 6.8; gpcr)
esmolol: ADRB1 (antagonist; mechanism of action; pKi 6.9; gpcr)
nadolol: ADRB1 (antagonist; mechanism of action; pKi 6.9; gpcr); ADRB2 (antagonist; mechanism of action; pKi 8.6; gpcr); ADRB3 (antagonist; pKi 6.3; gpcr)
atenolol: ADRB1 (antagonist; mechanism of action; pKi 7.3; gpcr); ADRB2 (pKd 5.8; gpcr); ADORA3 (pIC50 8.75; gpcr)
acebutolol: ADRB1 (antagonist; mechanism of action; pKi 7.3; gpcr); ADRB2 (pKi 6.4; gpcr)
bisoprolol: ADRB1 (antagonist; mechanism of action; pKi 7.65; gpcr); ADRB2 (pKi 5.94; gpcr); ADRB3 (pKi 5.04; gpcr)
metoprolol: ADRB1 (antagonist; mechanism of action; pKi 7.6; gpcr); ADRB2 (pKi 6.3; gpcr)
oxprenolol: ADRB1 (antagonist; mechanism of action; pKi 8.11; gpcr); ADRB2 (antagonist; mechanism of action; pKi 8; gpcr); SLC22A1 (pIC50 4.54; transporter)
levobetaxolol: ADRB1 (antagonist; mechanism of action; pKi 9.1; gpcr); ADRB2 (antagonist; pKi 7.49; gpcr)
carteolol: ADRB1 (antagonist; mechanism of action; pKi 9.3; gpcr); ADRB2 (antagonist; mechanism of action; pKi 9.2; gpcr)
bupranolol: ADRB1 (antagonist; mechanism of action; pKi 9; gpcr); ADRB2 (antagonist; mechanism of action; pKi 9.1; gpcr); ADRB3 (antagonist; pKi 7.3; gpcr)
indenolol: ADRB1 (gpcr); ADRB2 (gpcr)
bretylium: ADRB1 (gpcr); ADRB2 (gpcr); SLC6A2 (substrate; mechanism of action; transporter)
diprafenone: ADRB1 (gpcr); SCN5A (ion channel); KCNH2 (ion channel)
vilanterol: ADRB1 (pEC50 6.4; gpcr); ADRB2 (agonist; mechanism of action; pEC50 9.4; gpcr); ADRB3 (pEC50 6.1; gpcr)
levisoprenaline: ADRB1 (pEC50 8.1; gpcr); ADRB2 (pIC50 10.3; gpcr); ADRB3 (pEC50 7.4; gpcr)
xamoterol: ADRB1 (pKd 7.75; gpcr); ADRB2 (pKd 6.18; gpcr); ADRB3 (pKd 4.7; gpcr)
toliprolol: ADRB1 (pKd 9.42; gpcr); ADRB2 (pKd 8.92; gpcr)
salbutamol: ADRB1 (pKi 5.613; gpcr); ADRB2 (agonist; mechanism of action; pKi 5.95; gpcr)
clorprenaline: ADRB1 (pKi 5.825; gpcr); ADRB2 (pKi 5.863; gpcr)
